Organism: Homo sapiens
Source: Harmonizome dataset Pathway Commons Protein-Protein Interactions
Set type: interacting protein
Association: protein-protein associations from low-throughput or high-throughput protein-protein interaction data
Measurement: association by data aggregation

Genes (16):
- CAMK2G (calcium/calmodulin dependent protein kinase II gamma)
- CAMK2A (calcium/calmodulin dependent protein kinase II alpha)
- GRIN2D (glutamate ionotropic receptor NMDA type subunit 2D)
- AKAP9 (A-kinase anchoring protein 9)
- CAMK2B (calcium/calmodulin dependent protein kinase II beta)
- GRIN2C (glutamate ionotropic receptor NMDA type subunit 2C)
- CHP2 (calcineurin like EF-hand protein 2)
- CAMK2D (calcium/calmodulin dependent protein kinase II delta)
- GRIN1 (glutamate ionotropic receptor NMDA type subunit 1)
- ACTN2 (actinin alpha 2)
- GRIN2B (glutamate ionotropic receptor NMDA type subunit 2B)
- CHP1 (calcineurin like EF-hand protein 1)
- NEFL (neurofilament light chain)
- DLG4 (discs large MAGUK scaffold protein 4)
- GRIN2A (glutamate ionotropic receptor NMDA type subunit 2A)
- UBC (ubiquitin C)

Gene set: SLC9A4
solute carrier family 9, subfamily A (NHE4, cation proton antiporter 4), member 4.  (NCBI Entrez Gene Database, 389015)
Link: http://www.ncbi.nlm.nih.gov/gene/389015
